Organism: Homo sapiens
Source: Gene Ontology annotations
Aspect: biological process
Evidence codes: IBA biological aspect of ancestor; IC inferred by curator; IDA direct assay; IEA electronic annotation; IEP expression pattern; IGI genetic interaction; IMP mutant phenotype; ISS sequence or structural similarity; NAS non-traceable author statement; TAS traceable author statement

Genes annotated directly (42):
- ACTN4 (actinin alpha 4): involved in, IDA PMID:25411248
- AIM2 (absent in melanoma 2): involved in, IDA PMID:16432157
- BIRC2 (baculoviral IAP repeat containing 2): involved in, NAS PMID:20194223; NAS PMID:33495441; TAS; IEA
- BIRC3 (baculoviral IAP repeat containing 3): involved in, NAS PMID:20194223; NAS PMID:33495441; TAS; IEA
- CARD14 (caspase recruitment domain family member 14): involved in, IMP PMID:21302310
- CHUK (component of inhibitor of nuclear factor kappa B kinase complex): involved in, IMP PMID:12656673; IBA; IEA
- COMMD7 (COMM domain containing 7): involved in, IDA PMID:15799966; IBA
- DAB2IP (DAB2 interacting protein): involved in, IDA (has input TNF) PMID:12813029
- EIF5A (eukaryotic translation initiation factor 5A): involved in, IDA PMID:17187778
- FOXO3 (forkhead box O3): involved in, IMP PMID:15084260
- IKBKB (inhibitor of nuclear factor kappa B kinase subunit beta): involved in, IMP PMID:12656673; IMP PMID:15084260; IMP (occurs in microvascular endothelial cell) PMID:25816133; IBA; 1 more
- ILK (integrin linked kinase): involved in, IMP (occurs in corneal epithelial cell) PMID:21343177
- JAK2 (Janus kinase 2): involved in, IDA PMID:8609418
- LIMS1 (LIM zinc finger domain containing 1): involved in, IMP (occurs in corneal epithelial cell) PMID:21343177
- MIR34A (microRNA 34a): involved in, IDA (occurs in microglial cell; occurs in retina) PMID:26949937
- NFKB1 (nuclear factor kappa B subunit 1): involved in, IMP PMID:20237821
- NFKBIA (NFKB inhibitor alpha): involved in, IDA PMID:25038658
- NR2C2 (nuclear receptor subfamily 2 group C member 2): involved in, IMP PMID:12296995
- NSMAF (neutral sphingomyelinase activation associated factor): involved in, IBA; IEA
- PLVAP (plasmalemma vesicle associated protein): involved in, IDA PMID:19420356
- PTK2B (protein tyrosine kinase 2 beta): involved in, IMP PMID:8670418
- PYCARD (PYD and CARD domain containing): involved in, IDA PMID:12656673
- RELA (RELA proto-oncogene, NF-kB subunit): involved in, IDA (occurs in corneal epithelial cell) PMID:21343177; IMP PMID:23878390; IDA PMID:25411248; IGI with TNF (occurs in mesenchymal stem cell) PMID:28159925
- RIPK1 (receptor interacting serine/threonine kinase 1): involved in, NAS PMID:33495441; IC PMID:8612133
- RRAGA (Ras related GTP binding A): involved in, IDA PMID:8995684
- ST18 (ST18 C2H2C-type zinc finger transcription factor): involved in, IMP PMID:18676404
- STAT1 (signal transducer and activator of transcription 1): involved in, IDA PMID:10848577
- TMSB4X (thymosin beta 4 X-linked): acts upstream of or within positive effect, IMP (occurs in corneal epithelial cell) PMID:21343177
- TNF (tumor necrosis factor): involved in, IDA PMID:10443688; IMP PMID:10748004; IDA (has input TNF) PMID:12813029; IDA PMID:15310755; 8 more
- TNFRSF11A (TNF receptor superfamily member 11a): involved in, IDA PMID:12296995; IMP (part of osteoclast differentiation; part of adaptive immune response) PMID:18606301; IBA; IEA; 1 more
- TNFRSF1A (TNF receptor superfamily member 1A): involved in, IMP PMID:21410936; TAS PMID:24966471; IMP (occurs in microvascular endothelial cell) PMID:25816133; NAS PMID:33495441; 2 more
- TNFRSF1B (TNF receptor superfamily member 1B): involved in, NAS PMID:20194223; TAS PMID:24966471; IEA
- TNFSF11 (TNF superfamily member 11): involved in, IDA PMID:15304486; IDA (part of osteoclast differentiation) PMID:18606301; ISS PMID:19940926
- TNFSF18 (TNF superfamily member 18): involved in, IEA; ISS; IBA
- TP53 (tumor protein p53): involved in, IGI with TNF (occurs in microvascular endothelial cell; occurs in dermis) PMID:22499991
- TRADD (TNFRSF1A associated via death domain): involved in, IEP PMID:12761501; NAS PMID:33495441; IDA PMID:7758105; TAS PMID:8612133
- TRAF1 (TNF receptor associated factor 1): involved in, IBA
- TRAF2 (TNF receptor associated factor 2): involved in, IDA PMID:11907583; IMP PMID:12296995; NAS PMID:20194223; NAS PMID:33495441; 2 more
- TRAF3 (TNF receptor associated factor 3): involved in, IMP PMID:20185819; IEA
- TRAF5 (TNF receptor associated factor 5): involved in, IMP PMID:12296995; NAS PMID:33495441
- TRAF6 (TNF receptor associated factor 6): involved in, IMP PMID:12296995
- TXNDC17 (thioredoxin domain containing 17): involved in, IMP PMID:14607844; IBA

Genes annotated directly: involved in, IEA (13):
CD70, EDA2R, FAS, TIFA, TNFRSF13C, TNFRSF14, TNFRSF17, TNFRSF18, TNFRSF19, TNFRSF25, TNFRSF4, TNFSF13B, TRAF3IP2

Complexes and other annotated entities (13):
- Lymphotoxin-alpha-TNFRSF14 receptor complex: involved in, IEA
- sTNF-TNR1A receptor-ligand core complex, BIRC2 variant: involved in, NAS PMID:33495441
- sTNF-TNR1A receptor-ligand core complex, BIRC3 variant: involved in, NAS PMID:33495441
- Lymphotoxin-alpha-TNFRSF1A receptor complex: involved in, IEA
- mTNF-TNR1A receptor-ligand core complex, BIRC3 variant: involved in, NAS PMID:33495441
- TNFSF14-TNFRSF14 receptor complex: involved in, IEA
- Lymphotoxin-alpha-beta-LTBR receptor complex: involved in, IEA
- Lymphotoxin-alpha-TNFRSF1B receptor complex: involved in, IEA
- mTNF-TNR1B receptor-ligand core complex, BIRC2 variant: involved in, NAS PMID:20194223
- mTNF-TNR1B receptor-ligand core complex, BIRC3 variant: involved in, NAS PMID:20194223
- mTNF-TNR1A receptor-ligand core complex, BIRC2 variant: involved in, NAS PMID:33495441
- sTNF:TNR1B receptor-ligand complex: involved in, NAS PMID:20194223
- TNFSF14-LTBR receptor complex: involved in, IEA

GO term: tumor necrosis factor-mediated signaling pathway
The series of molecular signals initiated by tumor necrosis factor binding to its receptor on the surface of a cell, and ending with the regulation of a downstream cellular process, e.g. transcription.
Identifier: GO:0033209
Synonyms: tumor necrosis factor-mediated signalling pathway
Parent terms: is a cytokine-mediated signaling pathway; part of cellular response to tumor necrosis factor
